# sodium channel inhibitor activity

Organism: Arabidopsis thaliana
Source: Gene Ontology annotations
Aspect: molecular function
Evidence codes: IEA electronic annotation

Binds to and stops, prevents, or reduces the activity of a sodium channel.

Genes annotated directly: enables, IEA (6):
- AT1G47540 (Scorpion toxin-like knottin superfamily protein)
- AT2G43530 (scorpion toxin-like knottin superfamily protein)
- AT2G43535 (Scorpion toxin-like knottin superfamily protein)
- AT2G43550 (scorpion toxin-like knottin superfamily protein)
- TI1 (trypsin inhibitor protein 1)
- TI2 (trypsin inhibitor protein 2)

Identifier: GO:0019871
Parent terms: is a ion channel inhibitor activity; is a sodium channel regulator activity
